Transcription factor: Ppara (peroxisome proliferator activated receptor alpha) (part 1 of 4)
Species: Mus musculus
Database: TFLink, small- and large-scale evidence

Targets (13776):
Prim1, Apob, Eif4e2, Nfrkb, Sec63, Fmnl1, Fah, Rfx3, Gm8113, Ugt2a3, Pacrg, Tdrd7, Gatd3a, Rasgef1c, Dlgap5, Gabrg1, Cox14, Erfe, Recql4, S100a8, Tango6, Tyms, Tgfb1i1, Rnf103, Rab11fip5,
Ptpn11, Or56b34, Rmdn2, Gm20458, Rft1, Zfp770, Dennd1b, Socs4, Cutc, Kcna6, Med28, Npc1, Tmem191, Atp2b4, Vat1, Zfp799, Gcat, Ssbp3, Bag4, Arf2, Pafah2, Txk, Sel1l3, Arl10, F10,
Tcp1, Abcc4, Rab14, Gchfr, Traj17, Klf12, Rhod, Il16, Mtmr11, Eif4a1, Mylip, Zfp788, Erg28, Bend6, Tmem204, Enoph1, Nsun7, St8sia3, Gm10309, Pard6b, Ppp1r15a, Ttc8, Zfp830, Casp8, Sspo,
Plekhj1, Ttll4, Golm1, Fbxo44, Rcbtb1, Ormdl3, Mamdc4, Dnajc1, Necab3, Suco, Dhrs1, Pelo, Pmp22, Tcam1, Nipal3, Sun1, Dnm2, Atp6v0b, Akr1b8, Spata13, Snd1, Pdcd7, Sowaha, Fst, Crp,
Tm2d2, Scrn3, Rcor2, Cul3, Nup50, Cdc42se2, Serbp1, Gnptg, Ik, Dlst, C1ql3, Ssh1, Gpkow, Il12b, Pon2, Rab32, Pip4p2, Nrf1, Brix1, Slc22a3, Slc25a28, Hspb7, Rai2, Drc3, Psmc6,
Zmynd19, Or11h4, Vps35l, Ktn1, Mcc, Txndc17, Cib4, Hprt1, Rbm25, Mup13, Tmem223, A830031A19Rik, Ift70b, Trim24, Arpc4, Dennd5b, Lrrc14, Tank, Ccin, Apoc3, Galr3, Rpap3, Cct6b, Gtpbp8, Ms4a18,
Atp2c1, Rgl2, Fhl2, Rev1, Acap3, Reck, Whrn, Nup210, Cdpf1, Ndufaf5, E230025N22Rik, Lrrc3, Dzip3, Zbtb45, Virma, Cap1, Usp14, Enox2, Usp53, Tomm34, Ctxn1, Cln3, Fabp2, Ankrd48, Zfp984,
Zfp771, Pla2g15, 2310057M21Rik, Pgd, Bbs10, Cited4, Gpr84, Eps15, Tcaf2, Spire2, Cramp1, Gga2, Cops7a, Slc27a2, Prkcd, Zfp212, Adh1, Abtb1, Hpcal4, Map4k5, Etv6, Srsf2, Glb1, Serpina3c, Cyb5d1,
Chat, Kptn, Ceacam15, Slc26a11, Cinp, Tram1, Ndufa7, Lrrc75b, Pak2, Adgrg5, Nit1, Nek11, Rrs1, Ghr, Snx2, Ifi211, Ptdss1, Foxq1, Chrm5, Sirt7, Tmub2, Pkd2, Hdac6, Kcnj8, Mdp1,
Plxna2, Gprasp3, Arhgap6, St6galnac6, Pde4a, Zfp280d, Rab3ip, Spaca3, Etfb, Tmem38a, Invs, Phf6, Msl3, Pts, Dnal1, Psmb8, Atp10a, Rptor, Spry2, Mad2l1, Mfge8, Rorc, Saxo6, Ago1, Ccdc181,
H2ac18, Rnf167, Oas1b, Lhx1, Rps14, Mrps23, Ddb2, 1700028K03Rik, Akap8l, Cd2bp2, Inf2, Ttc38, Nemp2, Gm9958, Clk1, Cwc27, Anapc10, Pcbd2, Manea, Cntnap1, Stx12, Arhgap29, Fbxo28, Abca3, Acrbp,
Smg8, A630076J17Rik, Cops2, Pfkm, Tmbim4, Micall2, Olig1, Esr2, Prdx1, Klf4, Zfand4, Nrn1l, Dtd2, Emp1, Nup133, Trappc10, Eif2b2, Bcas2, Ndufs2, Cdhr5, Rab15, Xk, Speg, Gm5627, Rnf128,
Nt5dc3, Atp5mf, Esrp2, Pus3, Clec16a, Eif2b5, Oxr1, Mavs, Tcf12, Fanca, H1f3, Hmgcs2, Zfp974, Ifngr2, Gaa, Mlst8, Vamp5, Maf, Smyd2, Dhfr, Ndfip1, Rab42, Aldh6a1, Serp1, Nhp2,
Arrdc2, Hsf2bp, Ccdc116, Ankrd37, Atxn7, Dhx40, Serac1, Ap2b1, Tex19.2, Gsta1, Rnh1, Cxcl14, D430041D05Rik, Pkd2l1, Casp8ap2, Lair1, Psmb2, Sdad1, Bud23, Cenpq, Hddc2, Traj5, Prodh, Sult1d1, Ufsp1,
Fkbp9, Xrn1, Cblb, Pakap, Tnpo2, Vezf1, Kif3c, Gas2, Rnf25, Tmpo, Calu, Mpst, Lbp, Cep63, Mars2, Rps26, Rrm1, Psmd3, Psma5, Cfp, Slc36a4, Lif, Rbm34, Ly6g5c, Irag1,
Ttll6, Zfp689, Tkt, Zfp37, Ezh1, Csf1r, Phf12, Rprd1a, Nif3l1, Ptk2, Kif21a, Zscan22, Cnot7, Zfp316, Pwwp2b, Mtrf1, Srsf10, Col4a5, Vmn2r3, Cdca7l, Zfp280c, Dpy19l1, Psmf1, Acly, Vps4a,
Hbegf, Ptges, Ptpn5, Ihh, Crtc3, Trip13, Chm, Alyref, Scfd2, Slc20a1, Sapcd2, Slc43a2, Tnfaip1, Fn1, Gm6569, Gad2, Acad10, Fabp3, Gid8, Esco2, Akap11, Lcn4, Oxa1l, Zan, Fgf23,
Per2, Spns2, Dnajc17, Tasl2, Aamp, Ccdc169, C4b, Acss2, Cxadr, Irf9, Dmac1, Tomm20l, Cwc22, Rbm12b2, Setd3, Itgal, Hsf4, Taf7, Plekhs1, Slamf9, Bcl2a1d, Hspb8, Xpo1, Ccdc83, Dnajc9,
Cntrob, Raet1e, Trim12a, Ppfibp1, Pals1, Plau, Rps7, Iars1, Tent2, Necap1, Camsap3, Rabl6, Irf2bp1, Nxph3, Rnf186, Tmem44, Glipr1l1, Cmtm6, Hoxc8, Ubn2, Fam32a, 1700001O22Rik, Pbdc1, Tsacc, Kcnn2,
Shd, Lpar1, Mtfp1, Cnep1r1, Fbxl21, Sass6, Arsk, Fbxo32, Mknk2, Rpl38, Sar1b, Rad51, Stn1, Bhlhe41, Fndc3a, Il4ra, Scimp, Cyria, Loxhd1, Syne2, Pde4dip, Tubb4b, Ccar1, Meiosin, Arl14,
Stk38, Stk10, Zfp407, Dhx38, Zbtb43, Myo9b, Lrrfip1, Gpbp1l1, Stau2, Esrp1, Sh2d5, Ttc21a, Slc25a30, Add1, Dnajc21, Malrd1, Riox2, Metrnl, Ifitm2, Pwwp3a, Nek8, Inpp5f, Sqstm1, Hcst, Endod1,
Kank3, Sgms2, C1qbp, Clec4a4, Ints11, Fbxl4, Zfp91, Gtf3c2, Fcgbp, Cadm1, Themis2, Dio3, Gm15446, Dbnl, Ces2a, Fbf1, Tra2b, Pafah1b1, R3hdm1, Col18a1, Ak8, Zfp945, Plekhm2, Ythdf3, Arl6ip4,
Gatc, Kxd1, Camk2b, Ell3, Agrp, Hcfc1r1, Uck2, Dsc2, Fam184a, Enho, Fdx1, Pfpl, Tstd2, Stk25, Ubxn10, Slco3a1, Iqcg, Rpl41, Pigf, Mrpl49, Dph6, Unc80, Mcee, Vps13a, Irak1,
Ntf5, Samd13, Atad5, Nob1, Fastkd5, Mbnl2, Slc12a7, Espl1, Cops4, Nmral1, Lamc3, Dnali1, Aqp7, Vps45, Clec4n, Rpl18, Chchd2, Sall2, Pebp1, Cenpi, Emc7, Ppp1r42, Slc30a5, Mrps10, Mfsd6,
Pole, Fbxl17, Entrep2, Atp6v1b2, Rap1a, Ppp1r3f, Cd200r4, Pacs1, Ecm2, Gm5444, Npy1r, Fbxo43, Fstl3, Elf5, Ift70a1, Pdrg1, Slc39a4, Pus7l, Mrpl24, Lrp6, Rabgef1, Map3k5, Spindoc, Rai1, Slc25a53,
Adat3, Cyp4a14, Rxylt1, Bcl2l1, Glg1, Bace1, Gabpa, Ran, Slc3a1, Smim33, Pir, Sigmar1, Lss, Ccdc141, Abcb4, Bcl7c, Wdfy2, Timcc, Ntaq1, Casd1, Abhd11, Zfp442, Tbc1d31, 8030423J24Rik, Dcaf5,
Plpp5, Zfp263, Lef1, Atl3, Mrpl1, Prickle1, Dapp1, Rp1l1, Hpcal1, Crmp1, Abhd15, Rasgrp3, Tmem271rt, Npffr2, Ndp, Ctdp1, Cyp2c40, Cimap3, Irf5, Ark2c, Mup3, Hmgcr, Slc25a17, Or10j5, Dmtf1,
Eif3b, Bmper, Wnk2, Zfp729b, Gm10699, Atp7a, Dedd, Pm20d2, Tsc22d3, Galnt9, Grap, Zfyve19, Acsl6, Itga6, Mrpl40, Tekt3, Pcnx4, Edf1, Zfp513, Sepsecs, Cnot11, Itpr1, Clec2h, Scamp1, Cdc42bpb,
Papolb, Zbtb33, Khdc4, Sphk2, Cyth4, Cdk2, Rab37, Zc3h3, Cdc7, Ccdc191, Kdm4b, Ift122, Apobec3, Shb, Depdc7, Abca15, Alg14, Uqcc6, Atp6v0a4, Lpin3, Poc5, Opa3, Prpf19, Mageb3, Ddit3,
Zfp12, Atrip, Pnpla3, Tctn1, Cfap44, Yif1a, Tfip11, Cdc37, Abca14, Snrpa1, Pigyl, Ppm1b, Acin1, Eif4g2, Timm50, Samd4, Tmem170, Tmem100, B9d2, Fam170b, Zfp84, Chka, Myo7a, Or4c15b, Igf2bp2,
Prol1, Tceal9, Nfxl1, Phtf2, Trdmt1, Relch, Grpel2, Madcam1, Tlr8, Cmtm7, Tor1a, Clpx, Sack1h, Tab2, Ncald, Neurl3, Sugct, Gbp9, Rem2, Sgsm2, Prmt9, Rps25, 4921504E06Rik, Tpk1, Mtnap1,
Rdh14, Pced1a, Selenbp1, Spata1, Trim7, Dnajc27, Kif14, Esf1, Irf3, Lipc, 4932414N04Rik, Wdr46, Plxna3, Rnf11, Rplp1, Ksr1, Snx18, Eif4ebp1, Rraga, Gpaa1, Slu7, Gmip, Anpep, Med15, Polr1d,
Scn4a, Gnai3, Rab33b, Lamtor3, Plekhg6, Klhl17, Chrm3, Myoz3, Ciita, Otud5, Tmsb10, Hcfc1, Cd2, Alas1, Rbpj, Myo1c, Qki, Mki67, Ipmk, Grk6, Gdi2, Dab1, Sbsn, Sfxn5, Ppp1r3b,
Prss43, Sult2a7, Myh7, Acadm, Mrto4, Ntrk1, Ing2, Tmem179b, Kremen1, Rps3a1, Tmem33, Dcps, Galnt4, Ppm1a, Dcx, Tmem127, Zdhhc20, Trmt112, Dlg5, Sema3c, Or1ad1, Angel1, Cops5, Cdk14, Kif5a,
Foxb2, Ptgr1, Triqk, Txnl4b, Pars2, Slc39a13, Ndufa12, Arvcf, Sat1, Ubr3, Slc25a36, Fpgs, Ech1, Fam72a, Reps2, Rtn3, Zmym2, Unc45a, Arhgef2, Fastkd1, Bcl2a1b, Chmp6, Trib3, Ss18l1, Selenom,
Flot1, Tm7sf3, Tnip1, Pierce2, Mras, Mix23, Aifm1, Dennd1a, Plekhh1, Brca1, Gbe1, Tsc22d4, Cplane1, Map4k3, Tnfaip3, Commd7, Med8, Polr2k, Pfdn4, Utp14a, Derl3, Prelid2, Bach1, Ighmbp2, D030025P21Rik,
Cep89, Wbp2, Dennd2d, Ccdc167, Hyls1, Zfp229, Acaa2, Rtn4rl1, Prss41, Synrg, Arl9, Dcn, Csnk1g3, Ca6, Pla2g6, Ttll8, Cacna1a, Tgfbrap1, Gjb1, Gm20481, Gm28043, Dynll1, Nkapd1, Tes, Ltk,
Cyp2d40, Gpt, Ypel2, Rnf168, Aasdh, Plscr4, Clec10a, Prtn3, Aars1, Ntng1, Mup14, Or10ak16, Tchp, Tollip, Ccm2, Pcna, Arfgef2, Cer1, Megf11, Sacm1l, Gm20715, Lyz2, Crybb3, Slc35f5, Tmem123,
Pla2r1, Gm42420, Gnat1, Zc3h8, Nr2c1, Rpgrip1, Ednrb, Faah, Mthfsl, Ythdf1, H2-Eb1, Cenps, Dpp3, Gabarapl2, Nutf2, Pcdh1, Ung, Armc1, Alg9, Eif3g, Fkrp, Cd37, Iscu, Ankrd54, Itprip,
Utp6, Klhl9, Cyp2b10, Ophn1, Oit3, Krt18, Gls, Pim2, Slc8b1, Spata46, Cfap126, Ctse, Icam1, Mkrn2, Frat1, Thap3, Gata3os, Thnsl1, Tas1r1, Polr2e, Mrpl50, Ubr2, Wfdc17, Ddx42, Csnk2b,
Nav2, Appl2, Tspan9, Gbp4, Lbhd1, Bcl9, Atad2b, Gde1, Urm1, Bpifc, Pter, Grn, Gckr, Maskbp3, Atrnl1, Gm973, Tpp1, Chn1, Arl11, Lsp1, Prmt3, Kctd9, Ntpcr, Cnnm3, Phf3,
Ccdc138, Spr, Sh2d1b1, Zfp839, Plin1, Map4, Usp38, Asb7, Atg2a, Ddx18, Megf9, Fam228b, Abraxas2, Ift140, 2310009B15Rik, Mbl1, Trgj2, Fads2, Itih1, Man1a2, Asprv1, Ints14, Zbtb38, Baiap2l1, Bace2,
Hmgn2, Gosr2, Manbal, Fam107b, Dynlt3, Mrpl4, Sytl4, Nr1d2, Sclt1, Dcp1b, Carf, Or5p64, Synpo2l, Slc39a11, Uhrf1, Yy1, Morc2a, Tsnax, Cyb5d2, Mycbp2, Kdm3b, Slc7a6os, Or6x1, Akap10, Atp6v0a1,
Ceacam10, Rassf5, Gm5617, Serp2, Arl6, Mdh1, Hs1bp3, Paxip1, Or5p62, Slc25a42, Osmr, Eif5a, Vangl2, Map3k11, Msra, Kat2a, Nckap1, Atp1a1, Carmil3, Ifnar2, Med27, Galc, Dusp16, Rif1, Gbp10,
Zbtb7c, Spock1, Abca7, Prkrip1, Ddx27, Vps37b, Txn2, Rela, Hgh1, Pemt, Rnf157, Tcirg1, Ubl4a, Grk2, Tst, Slc10a5, Phykpl, Rin2, Vps26a, Hp1bp3, Cdkn1c, Swi5, Ebna1bp2, Apcdd1, Rsph1,
Nudt8, Mtrr, Fbxl3, Mro, Ino80d, Pik3r3, Mark2, Angptl4, Dhcr24, Pacs2, Fsd1l, Ano10, Mterf3, Ssr2, Nmbr, Ube2v2, Atp6v1g1, Nrip1, Mbl2, Lrrc43, Rbak, Josd1, Arid3a, Spink1, Tec,
Gpam, Cyp2c54, Usp24, Itgb3, Hsdl2, Fbln5, Jup, Map3k3, Capn1, Syngr4, Col25a1, Slc25a21, Rbm15b, AW146154, Zfp658, Hepacam2, Gin1, Tbrg1, Mms19, Rhobtb2, Lats1, Syt7, Slc17a9, Amfr, Tmem219,
Rpl11, Atp8a1, Gm10974, Slc37a2, Camk2n1, Col4a2, Slc67a2, Lima1, Kif3a, Slc17a1, Caprin1, Fam43b, H2-Ob, Gpatch1, Scrt2, Thumpd2, Krt4, Trappc9, Pik3r2, Sec24a, Cfap298, Ppp2r5a, Foxn3, Kcnab3, Ell2,
Cldn4, Kcmf1, Twsg1, Fbxl12, Kdm4c, Zfp101, Nudt9, Pggt1b, Gpcpd1, Zdhhc16, Ift81, Wfdc2, Cnmd, Tbc1d22a, Exoc6b, Gm21992, Supt6, Zfp219, Arsb, Gm10300, Or52b4i, Trf, Rcan2, Ccn2, Gtf2ird2,
Ubr1, Zfand6, Mul1, Psmb3, Lrrc59, Smarcal1, Spred2, Cep78, Mus81, Wfikkn1, Taf5l, Cndp2, Adrb2, Mmab, Wdr73, Pnpla7, Bcat2, 1700001K19Rik, Spdye4b, Agxt2, Sntb2, Reep5, Cntd1, Apobr, Rfx6,
Xrra1, Ubap2l, Cmtm3, Zbtb2, Trpv2, Lemd3, Mpp7, C1s1, Zfp820, Col19a1, Dera, Chrne, Gsta4, Ccnq, Cdt1, Rab30, Elp6, Ccdc158, Map3k6, H2bc3, Trim21, Gtpbp4, Fam229b, Lmln, Dcaf15,
Ulk1, Prox1, Prg4, Pot1b, Fbxo11, Nphp4, Lxn, Ccdc91, Gm10722, Cdh23, Synj1, Arl6ip6, Spata6l, Maml1, Ctc1, Tspyl5, Sptan1, Cyp39a1, Gm10912, Fem1a, Habp2, Klhl18, Tulp3, Slc16a1, Paqr3,
Lrrc8c, Abi3, Akr1c14, Fhod3, Ptger2, Tmem39a, Btbd3, Phax, Tha1, A1bg, Mid2, Bicd1, Cux2, Cd52, Irs3, Med6, Mmp15, Dnase1l1, Sap30, Pnkd, Tmem270, Lrp11, Cnot3, Dbndd2, Dnaaf19,
Pde9a, Nolc1, Fhl3, Pdhb, Prr29, Tspan17, Peak1, Myh13, Zpr1, Chek1, Adam15, Crat, Gm9961, Sag, Nsmce1, Osbpl8, Hipk3, Mtus2, Zfp988, Abca9, Mob1a, Mad1l1, Cpt1a, Mtg2, Dctn5,
Smdt1, Trbv2, Rtca, Ptpn21, Sesn1, Misp3, Gphr, Pxk, Cebpa, Rab35, Klk9, Blcap, Larp1b, Pdk2, Caskin2, Arnt, Itpr2, Rpl7, Vcpkmt, 1700113H08Rik, 1810010H24Rik, Pcyox1l, Tbccd1, Tma16, Slc9a1,
Cp, Ube2d2a, Kat7, Actg2, Spmap2l, Id3, Fxyd5, Reep6, Mrpl35, Tfe3, Banf1, Rnf125, Lmbr1l, Insl6, Cstb, A930002H24Rik, Oplah, Arhgap9, Fam227b, Ctnnb1, Srrd, Sfxn4, Rnf121, Txn1, Slc49a4,
Mif, Mims2, Pygb, Mup18, Rgp1, Eif2s1, Zgpat, Sgsh, Gm2a, Slc35e1, Rpia, Ddx39b, Fancg, Ndufs7, Ppp4r2, Med21, Nadk2, Ddhd1, H2ac20, Itga2b, Gpnmb, Zfp39, Uba1, Triobp, Rec8,
Qrsl1, Rbm7, Actr8, Nadk, Atic, Micu1, Egf, Kbtbd8, Rsrp1, Snrpe, Rab8b, 1700102P08Rik, Ptges3, Cidec, Arhgap21, Foxred1, Hpse, Rxrb, Cd164l2, Lzic, Sptbn1, Serpinb1c, Ireb2, Nup205, Ahsa2,
Ica1, Ccny, Slc12a2, Uqcr10, Micos10, Gpr12, Nck2, Zfp932, Sox8, Chac1, Gm27021, Enc1, Cdc27, P3r3urf, Adgrl3, Nol10, Cyb5r1, S100b, Ftsj3, Kpna6, Sidt1, Ube3d, Ttc36, Thg1l, Dnase2b,
Rab17, Gpr108, Mtmr2, Rfx5, Bclaf1, Nme2, Cidea, Mindy2, Aif1, Cgas, Wee2, Dhrs3, Phf21b, G6pc2, Nckap1l, B430218F22Rik, Ddx10, Klf5, Rnf148, Reln, Tcf4, Pgm1, Adprm, Zfp346, Faf1,
A930033H14Rik, Bysl, Tnfsf12, Ruvbl2, Sgcz, Vrtn, Klf13, Usp11, Rhbdd2, Anapc1, Hsd3b7, Piga, Gls2, Ddb1, Hypk, Vapa, Nme9, Phldb3, Gm29427, Apold1, Nicol1, Pnpla6, 2010109A12Rik, Slco1b2, Thap4,
Psd3, Ctcf, B230307C23Rik, Tcaim, Dhrs4, Csmd3, Zkscan5, Ppp1r37, Strip1, Rnf123, Ccdc149, Ugt3a1, Gm27029, Csf2rb, D830039M14Rik, Lhpp, Glyr1, Ckap2, Lipt2, Zfp429, U2af1, Chtop, C3ar1, Oat, Grb2,
Rps23rg1, Nlrx1, Gla, Nostrin, Rexo5, Gmeb2, Chchd6, Ifngr1, Pip4k2a, Ide, Pdcd10, Srpra, Rac3, Vezt, Cebpe, Itprid2, Rab18, Sntb1, Samd10, Pcdhga11, Tceal8, Ing3, Mknk1, Fermt2, Tubgcp2,
Pum2, Myh10, Tekt5, 1600014C23Rik, Ppp3r1, Snx29, Elp1, Kcnq3, Fam89a, Ubp1, Nomo1, H2-T23, Tm7sf2, Carinh, Podxl2, Klf7, Ubac2, Snrpd3, H2ac12, Nol6, Lin7c, D6Ertd527e, Scn1b, Rfx2, Tet3,
Lmnb1, Bhlhe40, Incenp, Anks3, Qsox1, Erlin1, Mtx3, Sgta, Gzmn, Cfap54, Hebp2, Onecut2, Atl2, Flvcr1, Actn1, Fkbp11, Itgav, Vdac3, Ccne2, Uggt2, Gpr157, Cks2, Nfkb2, Rplp0, Ppp1r21,
Nat8f3, Tor1aip1, Pnrc1, Usp12, Mansc1, Oaz3, Prorsd1, Cndp1, Bmp8a, Nfat5, Prps2, Bet1, Mrpl52, Mcm7, Aspa, Rasl11a, Abhd3, Agpat5, Chic2, Tmem161b, Oas2, Slk, Pfkfb2, Dennd3, Trpc1,
Agxt, Ddx54, Hhex, Wdr70, Cfap97, Msrb2, Prex2, Lamtor2, Gna13, S100a5, Calcoco1, Eml1, Adig, Ankmy2, Cox18, Slc27a5, Usp31, Tfap4, Abcd3, Smyd3, Xpc, Msc, Rexo2, Mmd, Strada,
Polrmt, Dcaf1, Rpl10a, Ppig, Gm5468, F13b, Hoxb5, Emc3, Rrm2, Nudt2, Cttnbp2, Yap1, Cep350, Dync2h1, Smg1, Plk2, Atat1, Ogfod1, Ndc1, Fahd2a, Patl1, Saxo5, Bcar3, Gna15, Elp3,
Notch1, Wars2, Ms4a4a, Astl, Nos3, Chd4, Sycp2l, Pdpk1, Hars2, Bola1, Arl5a, Myl6b, Vasn, Zfp931, Rbm14, Hfm1, Plekha3, Bcl2l13, Fhod1, Mapk11, Mettl21a, Rps18, Krit1, Ifit1bl1, Emc6,
Ccdc9, Srsf3, Ccdc117, Rnf138rt1, Isg20l2, Rab26, Lonp1, Serpina1e, Chst13, Wdr62, Ager, Usp6nl, Pcsk4, Trhde, Zfp143, Ocrl, Gcgr, Zfp1006, Lrba, Rtcb, Btrc, Tm4sf19, Porcn, Il27, Itsn1,
Tjp1, Retreg2, Cep104, Idh1, Rrh, Rack1, Adck5, Adora1, Slirp, Cavin1, Colec10, Slc35d1, Rsbn1l, Hspb1, Gan, Ola1, Ccdc77, Ghitm, Ism2, Wdr48, Slc1a3, Rhof, Tnk2, Rgcc, Myadm,
Ssbp2, Itgax, Heatr5a, Gm10642, Tmem273, Myo5b, Mbtps1, Prss37, Bcl2a1c, Nr4a3, Klhl36, Aagab, Cert1, Ehf, Pde10a, Akt1s1, Alb, Hspa12b, Tpm1, Dhx33, Mamstr, Smarcd2, Tmem14c, Map3k8, Fam217b,
Sec61b, Coro7, Psd2, Des, Rnase13, Adamtsl1, Rab10, Tmem120b, Atf4, Zfp821, Ndufa10, Ccnc, Ccnf, Fbh1, Gba1, Atp6ap2, Rpl5, Tnks, Rnf122, Inca1, Riox1, Gid4, Setd1a, Sdhb, Gata4,
Rala, Cgnl1, Tmod3, Sptbn4, Rad54l2, Rnaseh2a, Wdsub1, Serpinb12, Nudt19, Drc10, Ptbp2, Zfp61, Dyrk1b, Zfp786, Rgma, Lhx8, Rida, Nfkbil1, Nck1, Fbxw10, Zfp868, Flot2, Tanc1, Cct5, 4933424G06Rik,
Hras, Ube2b, Tmem165, Sbds, Mvb12a, Camta2, Sestd1, H2ac10, Dolpp1, Ubfd1, Lrch3, Adsl, Lsmem1, Bcl2l14, Cyp2a22, Fam53a, Slc35d2, Wdr45, Khdc3, Mgat4a, Vapb, Cbx2, Ncstn, Scamp4, Pip4p1,
Kpnb1, Suds3, Slc2a3, Tbce, Trim6, Ost4, Skil, Parpbp, Slc22a5, Exo5, Spcs3, Entpd8, Hmox1, Dglucy, Cables1, Nlrp6, Topors, Rpl10, Vps16, Tbc1d23, Cln8, Prr7, Creb3, Prpf8, Pald1,
Zfp773, H2-Q6, Vegfb, Ap4e1, Orai3, Hmg20b, Flad1, Atox1, Proca1, Mtx1, Atp2a3, Elof1, Kif21b, Fam149a, Timm23, Sik3, Lnpk, Pogk, Isy1, Ccn1, Mims1, Rgs2, Ankrd63, Aunip, Dbf4,
Rnf217, Vwce, Nop58, Panx3, Ambp, Nufip1, Nanos1, Stimate, Zdhhc7, Otud1, Prn, Fgd3, Mtg1, Or9m2, Tmcc2, Hps4, Elf3, Lingo2, Rwdd4a, Nhej1, Rwdd1, Adhfe1, Adam32, Ghrh, Rdh12,
D5Ertd579e, Rfk, Atp2a2, Lmo3, Cbarp, Acot4, Ramp2, Rab4b, Acsf3, Slfn5, Ndufaf2, Tspan33, Pot1a, Pde8a, Map2, Naxd, Shc4, Tinag, Grhpr, Rab34, Hsp90b1, Avil, Poldip2, H2-T10, Pigb,
Sgtb, Ca7, Pkd1, Afdn, Sh3bgr, Zwint, Lyzl4, P2ry13, Zfpm1, Adrm1, Lrrc9, Ncbp1, Magee1, Vps29, Fasn, Rab31, Calhm5, Man2b2, Acads, Bin3, Hivep1, Acyp1, Zcchc2, Il6st, Wasl,
Ncbp3, Rab3a, Slc15a1, Aass, Tdrp, Nab1, Trappc3, Slc6a6, Plch2, Rell2, Tcf3, Fdps, Stk35, Tomm40l, Prepl, Irgm2, Slc37a4, Tbc1d9, Reep4, Ccm2l, Dctn3, Aplf, Smim13, Zfhx3, Grin3b,
Nsa2, Zfp446, Champ1, Bhlhb9, Peli2, Ccni, Nras, Dhx36, Wdr53, Coq8b, Zeb2, Mon1b, Msh4, Zfp637, Sap30l, Gp5, Fkbp14, Shpk, Inka2, Isyna1, Nrip3, Trp53rka, Rnf207, Zfp827, Atp5f1d,
Naip6, Lrrc25, Orc1, Cyp17a1, Efr3b, Susd4, Zfyve1, Palld, Mdh2, Spon2, Npas2, Mst1r, Uty, Gp1ba, Abca16, Flywch2, Fam124a, H2-Q7, Plgrkt, Hmgxb3, Tmem116, Prkd3, Rgs14, Csk, Npc2,
Ube2m, Fbxw17, Rasl10a, Adra2b, Oxsm, Rabgap1, Dgcr2, Rhob, Vpreb1a, Mto1, Zfp467, Chd8, Scn9a, Synpo, Lypd6b, Rdh7, Sdk2, Defb1, Polq, Mtres1, Snx5, Secisbp2, Cul4b, H2-Q2, P2ry2,
Gtf2a2, Myo5a, Mkx, Vwa1, Sned1, Hddc3, Spty2d1, Slc5a3, Atp11a, Scn4b, Tmem260, Apoa1, Unc5b, Rad9a, Taok2, Niban2, Ldoc1, Dph3, Arhgap30, Klhl28, Vps35, Dffb, Cacul1, Syvn1, Snapc5,
Fcf1, Sack1f, Csrp3, Homer3, Slc37a3, Capn8, Supt5, Sh3gl1, Dnajc6, Mreg, Mfap1b, Cyp4f17, Ptpa, Lrp10, Bspry, Diablo, Lsm7, Mpp4, Agrn, Nlrc4, Kdm4d, Sike1, Eftud2, Socs1, Pramel12,
Sytl1, Oosp2, Gimap8, Cyp11a1, Mocos, Sis, Mob3c, D16Ertd472e, Cecr2, Dnai4, Znrf3, Ano1, Hace1, Poldip3, Ankrd12, Rps6kl1, Anln, Rdh5, Cds2, Fosl2, Hbb-y, Igsf11, Ppp6r3, Slc13a2, Stx5a,
Erp44, Gapvd1, Nek1, Ube2g1, Chchd5, Trim30a, Ppp1r9b, Pdia2, Gm28539, Capn7, Ubtd1, Bfar, Ly6g6d, Tmt1b, Baat, Wwc2, Fmn1, Glrx, Fancb, Hoxc10, Masp2, Chdh, Fzd3, Cdc6, Fam53c,
Pkp3, Ipo9, Prkn, Cln5, Timm17a, Amigo3, Trip4, Map3k2, Ank2, Rpl3, Akip1, Sptssb, Ap5s1, Ube2w, Nnat, Il1a, Col11a1, Sh3tc1, Ccdc32, Brms1, Dzank1, Cep85l, Dennd4a, Tsen34, Smc1a,
Spopl, Msh5, Mrpl43, Cyp2j6, Popdc2, Gm44503, Nudcd1, Zpbp2, Sft2d2, Septin9, Maco1, Rab27a, Slc5a10, Marchf3, Ints10, Rtkn2, Cdc42ep3, Cldn14, Mafk, Ndrg3, Eva1a, Dctn2, H13, Ift80, Adck2,
Vps25, Pde7b, Ms4a4c, Pawr, Chrdl1, Colgalt1, Cry2, Cytip, Prss2, Gins4, Hibadh, Cped1, Arih2, Acmsd, Poc1b, Fam174a, Osgepl1, Osgin2, Uri1, Paqr9, Rpl9, Pkn2, Zfp128, Celf1, Jpt1,
Shkbp1, Wars1, Brip1, Anapc5, Poglut1, Ppp1r10, Fam47e, Bcs1l, Ccdc18, Trmo, Ifih1, Rab5b, Fbxl6, Fezf1, Ahdc1, Dusp8, Pa2g4, Etfa, Mrps21, Mapk1ip1l, Ndufs5, Fam222b, Ugt1a6a, Smim8, Rpl21,
Dusp13, R3hdm2, Cox7a2, Btbd2, Ppp4r1, Tnpo1, Trim14, Fam169b, Mtap, Drc11, Mrs2, Rasgef1a, B3galt4, Cd164, Jak3, Lpl, Ctdsp1, Rps20, Srbd1, Lrp4, Tm9sf1, Sipa1, Actr5, Ints7, S100a4,
Mycn, Herc1, Cyp2a4, Wdr93, Pitpnm2, Trem2, Ppp1cc, Pfdn1, Ciao2b, Ppid, Ap4m1, Ints5, Erap1, Gphb5, Fem1c, Rpl7l1, Spatc1l, Ormdl2, Srp14, Txnl4a, Bbs7, Zmynd11, Ubqln2, Papola, Cst8,
Klhl5, Cdk2ap2, Nppa, Pik3r5, Paox, Cuedc2, Nt5el, Xpr1, Kirrel1, Sec16a, Mcm2, A730061H03Rik, Agbl3, Phactr4, Aknad1, D430019H16Rik, Prkdc, Usp16, Nufip2, Ccdc88a, Mob1b, Clec1b, Slc25a10, Dnajc10, Hdac4,
Pip4k2b, Mast1, Ptrh1, Zfp367, Lratd1, Trim17, Cox6b2, Zkscan6, Tmem40, Slc39a8, Hexim1, Ndufa5, Yrdc, Plekha5, Gipc2, Gm26920, Epha4, Fam89b, Ube2l3, Tdg, Lrp2bp, Lta4h, Gata1, Echs1, BC034090,
Hmgn1, Ubxn11, Nt5c2, Pkm, Endov, Lancl1, Fam162a, Rnf34, Col15a1, Arsa, Uckl1, Gramd2a, Gh, Ralgapa1, Sesn3, Rbsn, Cdc25a, Irs1, Lyplal1, C2cd2l, Mvb12b, Sucla2, Vdr, Hdac8, Eif3e,
Psme3ip1, Galt, Ngef, Tspear, Mapkapk2, Cox10, E2f8, Ccr8, Crebzf, Tnfsf14, Sertad1, Anks1b, Tmed1, Itih5, Wiz, Acot8, Ptprcap, Gfra1, Kng1, Timm17b, Cd300lf, Gm20422, Bcl7b, Nos2, Rbm22,
Smim19, Cxcl11, H2-T22, G3bp1, Ubtd2, Nlrp12, Ogg1, Foxf1, Epn1, Cyp7b1, Vamp3, Ctdnep1, Kdm1a, Rnf126, B630019K06Rik, Col26a1, Nmt2, Alg10, Ptch1, Rad54l, Htra3, Scmh1, Pabir1, Cldn12, Ssr3,
Mcoln2, Aldh8a1, Syap1, Zfp944, Slc33a2, Rbm11, Plxna1, Tepsin, Jak2, Gm26938, Tmem216, Zfyve16, Ppargc1b, Slf2, Tent4b, Ctnna1, Slc52a2, Nkain1, Senp7, Smim20, Syne4, Ptk2b, Cyp2r1, Zfp456, Zfp85,
Asah1, Smarcc2, Mup2, Gm29609, Cfap100, H1f1, Atp5mj, Fdxr, Rnf145, Slc22a2, Plcd4, Wdr36, Dnajb5, Clec4a2, Asb2, Kif17, Ubash3b, Ablim3, Wasf1, Slc7a9, Eid1, Srrm3, Or5v1, Stk24, Dnajc28,
Gsta2, Kifc2, Rcc1l, Apoa2, Lig3, Gstt2, Sox9, Rtl4, Mpv17, Rph3al, Mup17, Snf8, Rsph9, Hk2, Nlrp4c, Paics, Pknox2, Grpr, Desi2, Ado, Gcnt1, Ropn1l, Slc2a9, Limd2, Gm11042,
Fancl, Fam76b, Cstf1, Tex21, Tmem98, Ctsc, Mapk3, Dars1, Rapgef2, Fbxl19, Nploc4, Cables2, Zfp994, Tek, E2f6, Gm21981, Klhl8, Clic4, Rsrc2, Filip1l, Slc1a2, Klhl7, Lrmda, Spaca9, Pitx2,
Rilpl2, Sfmbt1, Col4a6, Arfgef1, Sp100, Dux, Ell, Arhgap35, Sh3bp1, Pdlim5, Akain1, Hamp, Dlgap1, Kcnj2, Polr1a, Mapt, Pou6f2, Tspan5, Ephx2, Itga9, Pctp, Sec31a, Aplnr, Cyp4a32, Ctnnd1,
Clstn2, Safb, Sec61a1, Apln, Neurl4, Tie1, Litaf, Naa35, Ssna1, Basp1, Mfsd11, Mitd1, Cdkl4, Cbfa2t2, Atp6ap1, Ppm1d, Cfhr2, Spdye4c, Gfi1b, Bag5, Mgl2, Leap2, Ctsb, Desi1, Plp2,
Fnbp1l, Bin2, Arhgap19, Cd274, 5730596B20Rik, Arglu1, Carhsp1, Anks1, BC016579, Zscan12, Nfkbia, Abcf1, Or7g19, Rimklb, Tbcel, Disp1, Lmf1, Inafm1, Txndc15, Cct8, Cdnf, Nol9, Tmed5, Rab2a, Znfx1,
Pdcd11, Rab23, Slc26a1, Igsf23, Gart, Lmna, Zfp473, Sypl1, Zfp946, Wdr77, St3gal5, Fech, Ostc, Noc3l, Prxl2c, Ciapin1, Nt5c, Rapsn, Cog5, Pafah1b3, Rpgr, Dynlrb2, Fcho1, Polr3h, Tigar,
Meig1, Col1a1, Slco2b1, Sack1d, Tsr2, Grk3, Gtf2h4, Mep1b, Dhdh, Mtf2, Or5af2, Esam, Svil, Slc41a2, Aptx, Ccz1, Cpm, Rps29, Gk, Inpp5k, Lipn, Gca, Got2, Lacc1, Pde12,
Pbx4, C2, Nbdy, Ifi35, Cux1, Ift22, Pank1, Fetub, Mospd2, Gfpt1, Chek2, Epb41, Nod2, Mob3b, Slc25a26, Diaph3, Ccdc92, Rab44, Mogs, Pde5a, Spout1, Zfp459, Rpl31, Eif2b4, Mre11a,
Iqch, Noc4l, Zfp1007, Anxa11, Tmem59, Tob1, Cep290, Naa10, Chmp1a, Rgs19, Wdr4, Dnal4, Ppil3, Krt8, Pelp1, Grhl1, Adcy8, Hmgxb4, Socs3, Tut4, Herc4, Med7, Tmod1, Il12rb2, Rgs9,
Blzf1, Psenen, Rps24, Hltf, Dnah7b, Pafah1b2, Tpd52l2, Flt3l, Sumo1, Tbxa2r, Sbk1, Zdhhc23, Snai2, Rnf182, Zfp69, Amotl2, Tmem175, 4930470P17Rik, Surf2, 2810408A11Rik, Klhl15, Dalrd3, Glrx5, Tti2, Eif1ad,
Dmap1, Rhot2, Fhad1, Rmi2, Ndel1, Necab1, Chmp4c, Hid1, Zbed3, Itga3, Plek, Zfp593, Sbf1, A430033K04Rik, Acaa1b, Wwox, Stxbp5, Cald1, Oxt, Ogfr, Trub1, Slc7a2, Glt28d2, Lcor, Kti12,
Ube3b, Gmfb, Foxp3, Rint1, Tmem106a, Shld2, Ripor2, Pkib, Clec7a, Fmnl2, Atp9a, Zfp800, Aldh1l1, Gpr176, Tmem214, Mab21l2, Btn1a1, Bmp5, Cfap91, Igf2r, Ptgr2, Zfp583, Elf2, Stard8, Skic8,
Ncor2, Elp5, Numbl, Rnf144b, Bmpr1a, Rassf2, Chac2, Stk17b, Pdzd8, Ube2a, Agt, Tjp2, Fosl1, Cog1, B3gnt3, Rusf1, Sik2, Icam4, Katnal2, Cox16, Elp4, Eya3, Apoc2, Tango2, Ldlrap1,
Zyg11a, Naif1, L3mbtl2, Dmwd, Cyp2c70, Kctd7, Crybg2, Alg5, Uchl3, Ccdc14, Vwa3a, Rps6kb1, Sf3a3, Ncoa6, Bmp10, Dnaja2, Cyren, Acbd7, Srl, Nucb2, Dtnbp1, Sypl2, Catsperd, Zc3h14, Trp53bp1,
Prokr1, Agmat, Ubn1, Rims1, Cdin1, Areg, Rbm5, Nudt21, Gsn, Mppe1, Rps6kb2, Slc16a14, Trip10, Cybc1, Mettl3, Fcgr1, Thbs1, Sema4g, Mtnd1, Zfp213, Smcp, Dnlz, Birc3, Dnajc5b, Zfp574,
Arrdc3, Akt1, Vmn2r58, Kdsr, Nsl1, P3h2, Hnrnph3, Eif2a, Gm11168, Polr2g, Lactb2, Rnf19b, Sema5b, Il3ra, Atg10, Mphosph8, Acvr1, Psme1, Frrs1l, BC049762, Foxp1, Cyp7a1, Entpd3, Aloxe3, Nrbf2,
Nqo2, Mst1, Zswim3, Zfp688, Elovl6, Cyb561d2, Morf4l1, Rexo1, Coq6, Rtn2, Cgrrf1, Supt4a, Ankrd55, Rasip1, Chchd3, Rxfp2, Nol12, Aga, Mmp23, Tab3, Fam3b, Btf3l4, Cyc1, Trnau1ap, Skap2,
Smg5, Ankmy1, Rbfa, Pxdc1, Plekha2, Nes, Limch1, Gipc1, Eid2b, Ccdc127, Luzp1, Teddm1a, Vps13d, Bche, Zfp959, Nrros, Syt3, Fbxo27, Septin7, Spata45, Tia1, Tmem140, H2ac6, Gm43191, Vmn1r45,
Zscan25, Axl, Zmynd12, Edar, Rdh8, Pomt1, Pecr, Cep95, Sp1, Igf1, Fhip2b, Mprip, Ddx55, Pnn, Rabep1, Gbp11, Actr2, Bbs4, Clp1, Zfp941, Gm14418, Rnf7, Or2b28, Copz2, Gpatch2,
Arhgap27, Borcs6, Pheta2, Psmg3, Nrxn2, Lsm6, Tspan2, Pkp4, Ears2, Dcstamp, Apmap, Psmg4, Cd36, H2ac15, Lancl2, Kif18b, Apool, Gabra4, Svbp, Nipsnap3b, Cct4, Nelfe, Grm2, Cbln3, Stam2,
Dmxl1, Col1a2, Herc3, Il33, Scarf1, Kcnk5, Spint1, Art5, Gatad2b, Lyrm4, Mthfd1l, Ufm1, Il15ra, Unc119, Poc1a, Rgs7bp, Cand1, Cenpw, Pmepa1, Tmem102, Rnf26, Pcgf5, Pcolce2, Hnrnpab, Dlg2,
Tecr, Tigd5, Ern1, Elf1, Spata17, Cpsf2, Ndufs6, Rnf13, Gemin7, Rtel1, Gc, Serpinb9, Umod, Acsf2, Cept1, Kmt5b, Dhrs9, Shld1, Pmpca, Guk1, Psme3, Il23a, Btbd8, Hnf1a, St7,
Ldlrad1, Stambpl1, Hoga1, Ybx3, Trir, Calm2, Ogfrl1, Ercc1, Atp1a4, Garnl3, Styk1, Satb2, Cisd2, Ppcs, Hsd17b12, Mlh3, Plaur, Proser1, Arhgap24, Dhx29, Tpm2, Ubxn7, Vdac2, Upp2, Il1r2,
Pacc1, Ccdc124, Bcl9l, E2f2, Elmo2, Gmpr2, Rbbp4, Gm21976, Prim2, Lsm4, Fbxo38, Gm5464, Trp53, Marveld2, Ugt2b37, Cript, Eif3i, Ubald2, Fam50a, Rbp2, Csnk1g1, Cck, Npb, Septin1, Mllt6,
Clint1, Apoc1, Zfp558, Gmpr, Adamts17, Taf11, Fastk, Ggta1, Nol7, Osbpl9, Socs6, Rbm20, Gm3371, Lynx1, Crlf2, Dctn6, Inafm2, Tent5c, Amhr2, Mettl14, Cfap20dc, Slc3a2, Ippk, Capza1, Arhgap32,
Myadml2, Atxn7l2, H2-Q1, Arid5a, Slc6a17, Larp1, Cdiptos, Otulinl, Aoah, Klkb1, Adam10, Abracl, Dram2, Mkks, Lrrc26, Dpagt1, Airim, Arl4d, Chil6, Entr1, Igsf9, Slc29a2, Tbck, Btd, Rnls,
Ube2q1, Gsap, Glud1, Rrn3, Pycr3, Hnrnpu, Fastkd2, Zfp385b, Lrfn2, Poglut2, Slc25a3, Nop2, Atp6v1c1, Kcnj16, Gm42957, Ddi2, Zfp764, Cd14, Mak16, Nudt16, Atp5mc1, Fam20c, Serpina10, 2610318N02Rik, 2510039O18Rik,
Taf5, Golga4, Ctbp2, Tmem126b, Haghl, Fat1, Chchd7, Akap17b, Pld2, Dusp22, Sema3e, Efcab11, Gm43738, Ms4a6b, Dpep2, Tbc1d17, Faap100, Ddx50, Csgalnact1, Mnx1, Ovol2, Pola2, Arfip2, Qtman, Smlr1,
Snrnp40, Dlx4, Pbx3, Zfp719, Pqbp1, Tfam, Agpat2, BC025920, Wdr33, Manba, Nipsnap1, Tubb2a, Fank1, Znhit6, Odad3, Lrrc8b, Il13ra1, Slc16a2, Enpp2, Mafb, Nrp1, Ube2o, Vmn2r24, Mup11, Ribc2,
Pdap1, Fez2, Depdc1b, Nat9, Afap1l2, Atf3, Apod, Taf3, Cpsf7, Spef1l, Ehbp1, Slamf6, Snx13, Cpne7, Ybx2, Usf1, Mpv17l, Amigo2, Jagn1, Lrrc57, Rpl17, Septin8, Rhd, Cyp2w1, Ppp2r1a,
Chst11, Lpar6, Hes2, Slc72a1, Cers5, Cebpzos, Ckap5, Ppp1r9a, Arl3, Pcbp3, Wnk4, Cat, Mtnd3, Mrgprd, Slc25a16, Nek7, Matk, Tspan31, Umad1, 1700003F12Rik, Adgra1, Eif4ebp3, Fkbp5, Rmnd5b, Nfe2l1,
Ppp5c, Pkhd1, Tpp2, Tuba1b, Cry1, Serpine2, Slc19a1, Wdhd1, Paip2, Myb, Meltf, Arpc1b, Soat2, Tcf25, Gatb, Tlnrd1, Als2, Gns, Atg12, Scpep1, Nup42, Dnajc30, Med12, Gm17324, Cetn4,
Bcdin3d, Alyref2, Rufy3, Dot1l, Atg4b, Selenoh, Pik3r1, Rfxank, Kdm6b, Cyp4a10, Pcyox1, Tmem52, Sfr1, Gins2, Rbm6, 6430550D23Rik, Phactr2, Slc30a10, Smad6, Cul9, Dnajc3, Ncdn, Sh2b2, Adipor1, Zcchc3,
Srp19, Tmco6, Dimt1, Plk5, Cdca5, Ylpm1, Otud4, Map3k20, Bdh1, Arv1, Hlcs, Top2a, Eps8, Galnt10, 4933430I17Rik, Fbxo24, Cdc20, Ankrd16, Spop, Psg16, Prkaca, Cbl, Rln3, Clec14a, Enpp4,
Sec24d, Soat1, Rdx, Amigo1, Immt, Pnldc1, Wdr6, Fam174c, Rpl37, Tmem198b, Fam193a, Slc61a1, Mxi1, Sco2, Akr1c12, Rps6ka1, Jmjd4, Tm2d1, Iqsec1, Gngt1, Ints12, Lsm3, Myorg, Casp4, Psmd12,
Nfib, Asap2, Trabd2b, Tacc3, Ffar2, Pank4, Gm43552, Parp4, Prr11, Msi2, Zfp472, Hadha, Plcd3, Mettl21c, Wnt9a, Mtch1, Crybb1, Tbc1d10c, Mapkap1, Tbkbp1, Fitm1, Cnih4, Dph7, Dkc1, Zfp933,
Btaf1, Hrh4, Obsl1, Rasal1, Tmem198, Ces2b, Cfap20, Slc25a1, Erbb2, Abl2, 9430015G10Rik, Mecp2, Slc4a2, Lman1l, Pdxp, Robo3, Gm42669, Tmem9b, Smad1, Efhd2, Septin10, Cog8, Ido2, Epm2aip1, Hectd3
